Relations of Homo sapiens DUSP26 in curated interaction databases, through Pathway Commons

DUSP26 interacts with ABTB2 (BioGRID) [PMID 27432908, 28675297]; AFG3L2 (BioGRID) [PMID 28675297]; ATG2B (BioGRID) [PMID 27432908]; CALCOCO2 (IntAct/BioGRID) [PMID 25416956]; CARD10 (IntAct/BioGRID) [PMID 32296183]; CCDC6 (BioGRID) [PMID 28065597]; DCAF1 (BioGRID) [PMID 28675297]; DCTPP1 (BioGRID) [PMID 27432908]; DICER1 (BioGRID) [PMID 28675297]; DOCK7 (BioGRID) [PMID 27432908]; DPP4 (BioGRID) [PMID 34179958]; DUSP23 (BioGRID) [PMID 27432908]; EIF5A (BioGRID) [PMID 27432908]; EPHA2 (IntAct/BioGRID) [PMID 28065597]; EPHA7 (IntAct/BioGRID) [PMID 28065597]; FANCI (BioGRID) [PMID 28675297]; GANAB (BioGRID) [PMID 28675297]; GEMIN4 (BioGRID) [PMID 28675297]; GID8 (BioGRID) [PMID 27432908]; GOLGA6L9 (IntAct/BioGRID) [PMID 32296183]; GRIPAP1 (IntAct/BioGRID) [PMID 32296183]; HAX1 (BioGRID) [PMID 28675297]; HERC2 (IntAct/BioGRID) [PMID 27880917]; HSD17B10 (BioGRID) [PMID 27432908]; HSF4 (BioGRID/HPRD) [PMID 16581800].
DUSP26 interacts with IGF1R (IntAct/BioGRID) [PMID 28065597]; ITPR3 (BioGRID) [PMID 28675297]; KRT27 (IntAct/BioGRID) [PMID 32296183]; LRPPRC (BioGRID) [PMID 28675297]; MDM2 (BioGRID) [PMID 34179958]; NEK4 (IntAct/BioGRID) [PMID 25798074]; NEURL4 (IntAct/BioGRID) [PMID 27880917]; NUP133 (BioGRID) [PMID 28675297]; NUP160 (BioGRID) [PMID 28675297]; NUP188 (BioGRID) [PMID 28675297]; NUP205 (BioGRID) [PMID 28675297]; PCM1 (BioGRID) [PMID 28065597]; PFAS (BioGRID) [PMID 28675297]; PGM3 (BioGRID) [PMID 28675297]; PMPCA (BioGRID) [PMID 28675297]; PMPCB (BioGRID) [PMID 28675297]; POLE (BioGRID) [PMID 28675297]; PRMT9 (BioGRID) [PMID 28675297]; PRPF8 (BioGRID) [PMID 28675297]; PTK7 (IntAct/BioGRID) [PMID 28065597]; PTPRG (IntAct/BioGRID) [PMID 27880917]; RET (IntAct/BioGRID) [PMID 28065597]; SMC1A (BioGRID) [PMID 28675297]; SNRNP200 (BioGRID) [PMID 28675297]; TMED10 (BioGRID) [PMID 28675297].
DUSP26 interacts with TP53 (IntAct) [PMID 20562916]; TRMT10C (BioGRID) [PMID 27432908]; UBR2 (BioGRID) [PMID 27432908]; UBR5 (BioGRID) [PMID 27432908, 28675297]; USP11 (BioGRID) [PMID 28675297]; WDR45 (BioGRID) [PMID 27432908]; XPNPEP1 (BioGRID) [PMID 27432908]; XPOT (BioGRID) [PMID 28675297]; ZNF99 (BioGRID) [PMID 27432908].